LRRN1 (Homo sapiens): relations recorded in MSigDB transcription factor motif sets

LRRN1 has its expression controlled by AR; HNF1A; HNF4A; LEF1; LMO2; MAZ; MECOM; MYOD1; NR2F2; POU2F1; REPIN1; SOX5; SOX9; SREBF1; SRY; TAL1; TCF3; ZEB1.